Organism: Homo sapiens
Source: Enrichr library lncHUB lncRNA Co-Expression
Set type: genes whose expression correlates most with the named gene across public RNA-seq samples
Resource: https://amp.pharm.mssm.edu/lnchub/

Genes (100):
ADAM11, RAB3A, KIF5A, GNG3, SNAP25, MAP1A, DLG4, DNAJC6, KCNJ4, VGLL1, DIRAS2, KCNJ9, KCNC1, FRMPD4, HTR2A, NCDN, NAPB, UPK1A, PRRT2, SLC4A10, HTR5A, HRH3, CALM3, ACER2, IGFL1,
CELF5, DNM1, ERC2, AK5, RGS7BP, SULT4A1, PTPN5, CAMK2A, SNCB, SMIM43, ARHGDIG, KCNV1, CHD5, SYT16, NEUROD6, ATP6V1G2, PACSIN1, FBXL16, SLC12A5, SYN2, UPK2, NRGN, PNMA8C, SLC6A7, TBR1,
DDN, SYN1, PRKAR1B, MCHR2, CAMK2G, GRHL3, SCN8A, CAMKV, MYT1L, RFPL1, JPH3, BSN, ATP2B2, ELMOD1, STX1B, KIAA0513, GABRA4, C11orf87, SLC17A7, ENC1, SNAP91, VSNL1, SNX31, KCNA2, SCN2A,
SLC1A2, PHYHIP, SCN2B, RALBP1, PRRT1, HPCAL4, CYP46A1, HIPK4, GRIN2B, TAFA1, GRM3, GRIN1, CACNG8, PRKCG, PHF24, RBFOX1, OR14I1, KCNS2, CCK, CABP1, CACNG3, CREG2, ABCG2, CHN1, SH3GL2

Gene list: LINC02668
